GO term: single thymine insertion binding
Species: Rattus norvegicus
Database: Gene Ontology annotations
Description: Binding to a double-stranded DNA region containing a single thymine insertion or a deletion that results in an unpaired thymine.
Identifier: GO:0032143
Parent terms: is a single base insertion or deletion binding
Aspect: molecular function
Evidence codes: IEA electronic annotation; ISO sequence orthology

Genes annotated directly (2):
- Msh2 (mutS homolog 2): contributes to, ISO
- Msh6 (mutS homolog 6): contributes to, IEA; ISO
